GO term: fucosyltransferase activity
Species: Drosophila melanogaster
Database: Gene Ontology annotations
Description: Catalysis of the transfer of a fucosyl group to an acceptor molecule, typically another carbohydrate or a lipid.
Identifier: GO:0008417
Parent terms: is a hexosyltransferase activity
Child terms with annotated genes: alpha-(1->3)-fucosyltransferase activity (1); alpha-(1->6)-fucosyltransferase activity (1); peptide-O-fucosyltransferase activity (2)
Aspect: molecular function
Evidence codes: IEA electronic annotation

Genes annotated directly: enables, IEA (4):
- FucTA (alpha1,3-fucosyltransferase A)
- FucTB (alpha1,3-fucosyltransferase B)
- FucTC (alpha1,3-fucosyltransferase C)
- FucTD (alpha1,3-fucosyltransferase D)

Further genes annotated to more specific terms (3):
FucT6, O-fut1, O-fut2
